Ostertagia ostertagi: curated Gene Ontology annotations
Source: UniProt-GOA
Evidence codes: ISS sequence or structural similarity

cytoplasm (cellular component, GO:0005737)
- rps-28 (Small ribosomal subunit protein eS28): located in, ISS

cytoplasmic side of rough endoplasmic reticulum membrane (cellular component, GO:0098556)
- rps-28: located in, ISS

cytosolic small ribosomal subunit (cellular component, GO:0022627)
- rps-28: part of, ISS

ribosome (cellular component, GO:0005840)
- rps-28: part of, ISS

rough endoplasmic reticulum (cellular component, GO:0005791)
- rps-28: located in, ISS

cytoplasmic translation (biological process, GO:0002181)
- rps-28: involved in, ISS
